very long-chain fatty acid biosynthetic process
Caenorhabditis elegans, Gene Ontology annotations

The chemical reactions and pathways resulting in the formation of a very long-chain fatty acid. A very long-chain fatty acid has an aliphatic tail containing more than 22 carbons.

Identifier: GO:0042761
Synonyms: very-long-chain fatty acid anabolism; very-long-chain fatty acid biosynthesis; very-long-chain fatty acid biosynthetic process; very-long-chain fatty acid formation; very-long-chain fatty acid synthesis
Parent terms: is a very long-chain fatty acid metabolic process; is a fatty acid biosynthetic process
Aspect: biological process
Evidence codes: IBA biological aspect of ancestor

Genes annotated directly: involved in, IBA (12):
- art-1 (putative very-long-chain enoyl-CoA reductase art-1)
- elo-1 (Long chain fatty acid elongase 1)
- elo-2 (Long chain fatty acid elongase 2)
- elo-3 (Putative fatty acid elongase 3)
- elo-4 (Putative fatty acid elongase 4)
- elo-5 (Long chain fatty acid elongase 5)
- elo-6 (Long chain fatty acid elongase 6)
- elo-7 (Elongation of very long chain fatty acids protein)
- elo-8 (Elongation of very long chain fatty acids protein;Very-long-chain 3-oxoacyl-CoA synthase)
- elo-9 (Elongation of very long chain fatty acids protein)
- hpo-8 (Very-long-chain (3R)-3-hydroxyacyl-CoA dehydratase hpo-8)
- R10E4.9 (Very-long-chain (3R)-3-hydroxyacyl-CoA dehydratase)
